Organism: Homo sapiens
Source: DoRothEA
Confidence scale: A (highest, curated) to E (lowest, predicted from motifs or co-expression)

Confidence C, positive mode of regulation (14):
- ZFAND6 (zinc finger AN1-type containing 6)
- EGR1 (early growth response 1)
- ARPC5L (actin related protein 2/3 complex subunit 5 like)
- FOS (Fos proto-oncogene, AP-1 transcription factor subunit)
- SEC14L1 (SEC14 like lipid binding 1)
- KDM5A (lysine demethylase 5A)
- NCOA7 (nuclear receptor coactivator 7)
- SEPTIN10 (septin 10)
- ASB1 (ankyrin repeat and SOCS box containing 1)
- SCAF11 (SR-related CTD associated factor 11)
- KRT8 (keratin 8)
- SLC4A7 (solute carrier family 4 member 7)
- ACTB (actin beta)
- ERCC1 (ERCC excision repair 1, endonuclease non-catalytic subunit)

Transcription factor: ELK4 (ETS transcription factor ELK4)
